# EVX2 human tf ARCHS4 coexpression

Organism: Homo sapiens
Source: Enrichr library ARCHS4 TFs Coexp
Set type: genes whose expression correlates most with the named gene across public RNA-seq samples
Resource: http://amp.pharm.mssm.edu/archs4

Genes (299):
GTSF1L, EIF4BP8, RGPD3, RP13-254B10.1, SPATA31C2, CALR3, CTAGE1, ST6GALNAC2, SPATA31F2P, SPATA31D5P, SPATA32, CTA-246H3.8, GOLGA2P9, RNF133, SPATA31F1, ZBTB47, TMEM31, SPDYE10, TPD52L3, TBC1D3P1, H1-9P, SPATA31A3, POU2AF1, RP11-527L4.9, UBQLN3,
GOLGA6L7, CCDC54, HSFY1P1, OXCT2, RTP5, ELOA2, GARIN6, RP11-24M17.5, FNDC8, BOD1L2, TEKT5, C2orf78, RP11-98J23.1, TP53TG5, GOLGA8T, TCP11, SLC6A10P, TBC1D3, ANTXRL, RP11-727F15.14, TBC1D3B, TSSK2, SPANXN5, C16orf78, CRISP2,
RP11-632K20.6, TBC1D29P, MARCHF10, TSPAN16, SPANXN1, KIF2B, GOLGA8K, TBC1D3P2, ODF1, SMKR1, DBIL5P, RNASEH1P2, RP11-147L13.7, FAM186A, SPATA12, TSKS, TRIM42, ODF2, RP11-526D8.7, UBE2U, CTD-2008P7.6, LELP1, DNAJB3P, TNP1, TTLL8,
RP11-483E23.2, U51561.1, C3orf22, EVX1, GOLGA8O, DUSP21, GARIN3, RP11-104H15.12, NPIPB4, SPATC1, RP11-798K23.3, TMEM191A, C22orf46P, AKAP4, SPATA31D1, PRSS37, SPATA31E1, ZNF513, FAM187B, CTB-134H23.2, GOLGA8F, RNASE11, CYP11B1, RP11-91K8.4, GOLGA6L22,
ACTL7A, SPATA31A1, MS4A6E, SOFU1, CDK11A, RP11-1023L17.2, OR7E101P, AC130709.1, CCDC136, GARIN4, TSSK3, GOLGA2P6, PRM2, C21orf140, OR7E104P, MROH5, TBATA, ZDHHC19, HLA-F, SPEM1, SOX30, SRRM5, C20orf141, GOLGA6L17P, ACSBG2,
TEX44, TSSK6, RP11-114H24.2, TMEM191C, TEX38, SPACA4, MYH7B, GOLGA6L6, DCAF1, PROCA1, C16orf82, DRICH1, HOMER2P2, ZMYND15, ADAM6, FSCB, AC005077.14, SPATA31D3, PHF7, AKAP3, SPZ1, PRM1, H1-7, AXDND1, AC004987.9,
GTF2IP12, LRRC37A11P, SPEM2, SEPTIN4, SH3GL3, GOLGA6C, TEX56P, HMGB4, TMPRSS4, CCDC187, RP11-1379J22.7, GOLGA6L10, RNF148, C11orf42, RP11-294C11.11, UBL4B, HLA-V, RP11-244K5.6, GTF2IP13, RP11-360D2.1, CLK2P1, MS4A14, RP11-274B21.2, OR2H1, UBQLNL,
RP11-261C10.7, GOLGA6L2, RGS22, DNAJB7, CAPZA3, RP11-249L12.1, FAM209A, SUMO1P1, LRTM3, ANKRD30BP3, C20orf173, TXNDC2, CIMAP1D, MEX3B, FAM153B, NSUN4, GARIN1A, GTF2IP20, PRR30, RP11-403F21.4, TPPP2, ACKR5, OXCT2P1, PPP1R2C, ETNK2,
HOMER2P1, RP11-404K5.2, BPIFA3, TBC1D26, TNP2, TBC1D3F, TSSK1B, RP11-566K19.5, CCDC116, CABS1, GOLGA6A, TMEM191B, GIGYF2, C10orf120, ACTRT2, LMNTD2, TMCO5B, HNRNPLP2, CFAP144P1, RP11-613H2.1, TBC1D28, GOLGA6B, PRSS58, TBC1D3G, OR7E156P,
CPAP, SPATA31A5, SPATA31D4, GARIN1B, NT5C1B, RP11-974F13.5, RP5-860F19.8, ANKRD53, RP11-100G15.12, RP11-486O13.5, HSPA1L, IQCF4P, FAM153A, SLFNL1, CTC-479C5.6, GOLGA6D, AKAP1, RP11-457D20.2, GOLGA8G, OR11K1P, CCDC63, PCSK4, TRIM17, FAM238B, CH507-42P11.2,
VN1R32P, GOLGA6L5P, AP2A1, TEX55, CCDC196, MROH7, LRRC74A, DNAJB8, SPATA31C1, ZSWIM9, RP11-578F21.4, RP11-384K6.6, RP11-823P9.3, GOLGA6L3P, RP4-816N1.8, HCN4, SPANXN2, TMCO5A, LOXHD1, GARIN2, ACTL7B, SMCP, AC000095.12, SLC35G6, FUNDC2P2,
CCDC188, SPPL2C, FBXO39, C10orf62, PRM3, DNAJC4, RNF151, ERICH2, STPG3, AGAP13P, SPATA3, RP11-160C18.2, CST13P, NPIPB6, NT5DC4, AL121578.7, RP11-848G14.5, CBY2, RP11-266L9.3, RP11-402G3.5, RAD21L1, GARIN5B, PGK2, TMCO2
